Disease: congenital myopathy 2B
Species: Saccharomyces cerevisiae S288C
Database: Alliance of Genome Resources disease annotations
Description: A congenital myopathy that is characterized by severe hypotonia with lack of spontaneous movements and respiratory insufficiency, usually leading to death in infancy or early childhood and that has material basis in homozygous or compound heterozygous mutation in the ACTA1 gene on chromosome 1q42.
Identifier: DOID:0081339
Synonyms: autosomal recessive congenital myopathy 2B; CMYO2B; CMYP2B; congenital myopathy 2B, severe infantile, autosomal recessive
Parent terms: is a autosomal recessive disease; is a congenital myopathy
Evidence codes: IEA electronic annotation

Associated genes (1):
- ACT1 (actin): implicated via orthology, IEA based on ACTA1 (Hsa)
